Organism: Caenorhabditis elegans
Source: Gene Ontology annotations
Aspect: molecular function
Evidence codes: IEA electronic annotation

Genes annotated directly: enables, IEA (7):
ama-1, rpb-2, rpc-1, rpc-2, rpoa-1, rpoa-2, rpom-1

Further genes annotated to more specific terms (17):
rpb-10, rrf-3, rpb-11, rpac-40, rpc-11, rrf-2, rpb-3, ego-1, rpb-12, rpb-8, rpb-9, pri-1, T24C4.5, rpoa-12, rpac-19, rpb-5, rpb-6

GO term: 5'-3' RNA polymerase activity
Catalysis of the reaction: nucleoside triphosphate + RNA(n) = diphosphate + RNA(n+1); the synthesis of RNA from ribonucleotide triphosphates in the presence of a nucleic acid template, via extension of the 3'-end.
Identifier: GO:0034062
Parent terms: is a RNA polymerase activity
Child terms with annotated genes: DNA-directed RNA polymerase activity (21); RNA-directed RNA polymerase activity (3)
